GO term: pore complex
Species: Homo sapiens
Database: Gene Ontology annotations
Description: A protein complex providing a discrete opening in a membrane that allows the passage of gases and/or liquids.
Identifier: GO:0046930
Synonyms: pore
Parent terms: is a membrane protein complex
Child terms with annotated genes: membrane attack complex (7); mitochondrial permeability transition pore complex (8); glomerular endothelium fenestra (1)
Aspect: cellular component
Evidence codes: IBA biological aspect of ancestor; IDA direct assay; IEA electronic annotation; IMP mutant phenotype; IPI physical interaction; TAS traceable author statement

Genes annotated directly (10):
- PDZD11 (PDZ domain containing 11): part of, IMP PMID:30463011; IEA
- AFDN (afadin, adherens junction formation factor): part of, IMP PMID:30463011
- DCD (dermcidin): part of, IPI PMID:23426625
- BAK1 (BCL2 antagonist/killer 1): part of, IDA PMID:9843949
- ADAM10 (ADAM metallopeptidase domain 10): part of, IMP PMID:30463011; IEA
- PLEKHA7 (pleckstrin homology domain containing A7): part of, IMP PMID:30463011; IBA; IEA
- BCL2 (BCL2 apoptosis regulator): part of, IDA PMID:9219694
- BAX (BCL2 associated X, apoptosis regulator): part of, IDA PMID:9219694
- TSPAN33 (tetraspanin 33): part of, IMP PMID:30463011; IEA
- VDAC1 (voltage dependent anion channel 1): part of, TAS PMID:9843949

Further genes annotated to more specific terms (14):
SLC25A5, CD34, C8A, PPIF, C9, C8G, SLC25A31, SLC25A6, C7, C6, C8B, SLC25A4, SPG7, C5
